# lymphoid cell

Organism: Homo sapiens
Source: Harmonizome dataset TISSUES Experimental Tissue Protein Expression Evidence Scores
Set type: tissue
Association: protein-tissue associations by integrating evidence from experimental studies
Measurement: association by data aggregation

Any of the cells responsible for the production of immunity mediated by cells or antibodies and including lymphocytes, lymphoblasts, and plasma cells. Cells derived from stem cells of the lymphoid lineage: large and small lymphocytes, plasma cells. (BRENDA Tissue and Enzyme Source Ontology, BTO_0001096)

Genes (515):
FLNA, NKTR, KCNG3, NRIP1, GCC1, ATOSA, GPI, AHNAK, CIBAR1, NHERF4, AHNAK2, TRGC2, COQ10A, CELF6, P4HA1, EIF3A, PRPF8, VPS13C, KIF20B, IQGAP1, CEP250, RNF17, GDAP1L1, TPR, SLC9A1,
VCL, LRPPRC, COPA, SMCHD1, PTPRC, SLF2, ATM, SDF4, NAB1, DOCK6, CLTC, RAD50, ZFC3H1, WDFY4, GCN1, UBR4, KLHL17, MCL1, BOD1L1, BOD1, INPP5D, COPB1, RPL32, CCT8, RPL30,
MYOM2, CSE1L, IARS1, NEFH, TSC22D3, GALNT9, HNRNPUL2, CCT3, CCT5, PFDN5, EHD1, PYGB, RPL35A, SART1, CCL5, RPS11, RNF41, KTN1, RPLP0, RPLP1, RPLP2, NPEPPS, RPL27A, PDIA2, RPL35,
RPL34, TCFL5, EIF1, LCK, HSP90B1, NUP210L, RPL37, MYO1D, MYO1G, VCP, UGGT2, UGGT1, EFS, MYL6, P4HB, ZNF343, RPS3A, RBFOX2, RPL39, VARS1, TPM3, ABHD17AP1, EEF1B2, CD3D, APOBR,
FCGR3A, EFTUD2, DTNB, HNRNPH2, NES, DPPA2, KIF23, CFAP57, RPL19, IL7R, TTC7B, KIFAP3, RPS27A, HSPA9, HSPA8, SLC25A6, IARS2, ITPR1, ITPR2, CNOT1, NUP205, PLEKHA7, ADAR, SLC9A4, SLC9A2,
FAU, SART3, TRIR, USP48, RPS7, RPS6, SF3B2, DUSP1, UFL1, PDS5A, TPT1, SATB1, CAPN1, SND1, SF3B1, HIP1R, TPP2, RPS5, RPS3, RPS9, RPS8, RPL28, RPL24, RPL27, RPL23,
RPL10A, JUND, YARS1, SARAF, FNBP1, BAZ1B, LAPTM5, TARP, SF3B3, TMA7, FMNL1, RPL41, SUPT6H, DDB1, RPS15A, CCDC88A, HTT, NPM1, AKAP13, USP24, ARHGEF1, NUCLEOLIN, ARHGDIB, RPL36A, VIM,
CLGN, SMARCA2, TMSB4XP8, RPS26P6, RPL14, RPL17, RPL11, IRF7, EIF4A2, RPS18, PPP1R15B, EEF2, MTHFD1, RPS13, RPS16, RPS15, RPS14, RPS19, RPL18, EIF3E, ARHGAP45, LMNB1, LMNB2, EPRS1, RPS29,
RPS28, RPS21, SUPT5H, CNBP, RPS25, H3-5, GLG1, DNAJC13, ATP5F1E, KLF2, HSPD1, HIP1, TMSB4X, WASHC5, ABHD17A, UBA6, UBA1, SERPINB11, NR6A1, ARHGAP22, RPS24, DCTN1, SYNE3, LTA4H, ZNF33A,
USP7, ANKRD20A3P, ANKRD20A1, TP53BP1, CXCR4, RPL37A, AP2B1, MYBBP1A, SSB, MYCBP2, RPS26, RPS23, ANP32B, TXNIP, SUPT16H, B2M, NUP93, DHX9, NUP210, NOP53, RACK1, ACO2, XRCC6, AHCTF1, XRCC5,
UBC, UBB, DOCK11, NOP56, SPATA17, IPO5, ACTN1, EEF1D, RPL8, RPL18A, RPL17P9, LONP1, EIF3L, DOCK10, PGK1, BTG1, HNRNPK, HNRNPM, TOMM7, C22orf23, CD52, EIF3CL, EEA1, DDX5, SNRPD2,
OAZ1, RPL4, TMSB10, RPL5, PDCD11, STIP1, TRIM29, ACLY, PRPF6, UBA52, TRBC1, TRBC2, ARHGEF2, USO1, RPL9, CANX, RPL6, SNX22, PARK7, SNX32, CD48, DAB1, WDR1, ITGAL, UCP2,
CCNG1, NOSIP, COX7B, SRSF1, HCLS1, SNRPG, COX6A1, POMP, SRSF3, EIF4A1, SOD1, ZRANB2, COX6B1, PSMA6, GNG5B, MSN, IGF2R, SLC25A5, YBX1, HSPA5, HSP90AA1, CCND3, NOB1, CYCS, HNRNPAB,
TUBA4A, UBE2E1, COX8A, SFPQ, CD247, PPA1, CALM2, RPL36AL, PSMB2, SH3KBP1, DUSP2, ENO1, SRGN, KRT37, RPL22, GDI2, COX5A, SLK, ARPC2, NFKBIA, ITGB2, ITGB7, RAN, MORF4L2, MKNK2,
RPL15, GGACT, PTP4A2, HSP90AB1, PLAC8, APMAP, SMARCA5, GZMA, MIF, CS, ID2, CCR7, PSME2, ATP5PB, EFHD2, FERMT3, NDUFAB1, HNRNPA2B1, PPIB, RUNX3, RPS4Y1, HOPX, PSMD2, CX3CR1, H2AZ1,
ATP5PO, ATP5F1B, S100A4, ACTR3, U2SURP, IL2RB, KRT18, RASSF5, GNG5, UTRN, PRF1, NDUFV2, ATP5F1A, CST7, PREX1, PSAP, EIF4G2, CLIC1, AP2A1, CD74, G6PD, RECQL, H3-3B, HMGN1, H3-3A,
CYBA, RAC2, ZFP36, ARL6IP5, DDAH2, TKT, UQCRH, PFN1, HMGB2, EIF3K, ANXA6, ANXA2, ANXA1, CHCHD2P9, NONO, COPB2, XPO1, KARS1, ATP5MC3, TRIM28, MYL12A, NDUFB4, EXOC5, NAP1L1, C1orf35,
RHOA, HLA-E, PRDX1, AMPD3, EIF3F, PDIA4, JAK1, LASP1, NME2, GNLY, DHX15, HADHA, CAP1, QARS, ESYT2, RB1, KLRB1, SNRPEP2, KRT28, EHD3, IER2, SLC25A3, PDIA3, SRP14, KRT25,
KRT24, KRT27, PGAM4, UQCRFS1, KRT26, SH3BGRL3, IFITM1, GARS1, LITAF, MDH1, CORO1A, MYD88, ALB, FBL, GRTP1, LDHA, NKG7, CCT2, CCT4, FTH1, RAP1B, HLA-DPB1, S100A10, PHB2, PGAM1,
PCLAF, CAMSAP1, DDIT4, NUMA1, IQGAP3, SYNE2, CKAP5, ODC1, CLTCL1, TFRC, HMGA1, CKS2, RRM2, HLA-DRA, IGHG1, CUL3, TXNDC17, HLA-DQA2, PHLDB2, LGALS1, IQGAP2, SLFN5, SYNGAP1, GZMB, TYROBP,
DAB2IP, MYO9B, URI1, ADGRG1, PDXP, FGB, KLRF1, POU2AF1, PNPLA8, CAND1, SPON2, SH3BP1, STAG1, NBEAL2, RASAL2
